Charcot-Marie-Tooth disease type 2E
Homo sapiens, Alliance of Genome Resources disease annotations

A Charcot-Marie-Tooth disease type 2 that has material basis in heterozygous mutation in the light polypeptide neurofilament protein gene (NEFL) on chromosome 8p21.

Identifier: DOID:0110165
Synonyms: autosomal dominant Charcot-Marie-Tooth disease type 2E; Charcot-Marie-Tooth disease, axonal, Type 2E; Charcot-Marie-Tooth neuropathy type 2E; CMT 2E; CMT2E
Parent terms: is a Charcot-Marie-Tooth disease type 2; is a autosomal dominant disease
Evidence codes: IAGP association of genotype and phenotype; IEA electronic annotation

Associated genes (1):
- NEFL (neurofilament light chain): implicated, IAGP | implicated via orthology, IEA based on Nefl (Mmu)
